GO term: voltage-gated chloride channel activity
Species: Escherichia coli K-12
Database: Gene Ontology annotations
Description: Enables the transmembrane transfer of a chloride ion by a voltage-gated channel. A voltage-gated channel is a channel whose open state is dependent on the voltage across the membrane in which it is embedded.
Identifier: GO:0005247
Synonyms: voltage gated chloride channel activity; voltage-dependent chloride channel activity
Parent terms: is a chloride channel activity; is a voltage-gated monoatomic anion channel activity
Aspect: molecular function
Evidence codes: IBA biological aspect of ancestor; IEA electronic annotation

Genes annotated directly (2):
- clcB (putative chloride:H(+) antiporter ClcB): enables, IEA
- yneE (PF01062 family inner membrane protein YneE): enables, IBA
